Set: cd40 deficiency
Species: Homo sapiens
Database: Harmonizome dataset DISEASES Text-mining Gene-Disease Association Evidence Scores
Description: A combined T cell and B cell immunodeficiency that is caused by mutation in TNFRSF5 resulting in type 3 hyper-IgM immunodeficiency characterized by an inability of B cells to undergo isotype switching, an inability to mount an antibody-specific immune response, and a lack of germinal center formation. (Human Disease Ontology, DOID_0060023)
Set type: disease
Association: gene-disease associations from automated text-mining of biomedical literature
Measurement: association by text-mining

Genes (23):
CD40LG, CD40, TRAF5, TRAF2, TRAF6, RAG1, IRF8, IL12RB1, GPR162, CYBB, TRAF1, TRAF3, PHF1, TNFRSF18, CLEC2B, CSF1R, CDK5, VCAM1, LAMP3, NFKBIA, CD79A, STAT1, ICAM1
